ZNF774 (zinc finger protein 774)
Homo sapiens, ChEA3 tissue library, osteoblast

Content: genes co-expressed with the factor in samples of this tissue

Co-expressed genes (300):
NIBAN3, MYO15A, IKZF3, SCIMP, ZNF891, OPHN1, OLA1P3, SLFN12L, MCF2L2, HNRNPA1P54, CCDC122, MYLK3, GRAMD4P3, CFAP221, ZNF26, ZNF383, SLC35E3, PTPN7, KLRD1, NUGGC, NOPCHAP1, PGPEP1, SLC3A1, EPPIN, ABHD12B,
HCAR1, RP11-169L17.3, MGAT4C, CFAP251, SLC14A2, SLC16A10, MOGAT3, PPP5D1P, IYD, SLC11A1, HYKK, ZNF506, SSTR2, TNFRSF9, WDPCP, TOGARAM2, LRMDA, TCF23, C12orf60, KIR3DX1, ASB3, ZBTB8B, SLC28A2, GSTO2, HLA-DQA1,
CHRNA7, AP4S1, LIN28A, ORC4, ABHD1, AL049794.1, RNFT2, NPFFR1, GDPGP1, SH2D3A, RP11-111M22.2, CTC-281F24.3, ANKLE1, METTL8, VWA5B1, SLC27A5, CCDC125, TVP23C, GBP4, CFAP107, CFAP92, RP11-10O17.1, ATXN3, CYP4F8, IGHVII-20-3,
MACC1, CCDC30, RPAP2, FAM228B, NDUFV3, RPS6KA5, SAG, GUSBP3, FRK, SIDT1, KLB, RPL21P122, FUT2, TPH2, HMGB1P39, FAM221A, CNDP1, SRGAP3, ZNF850, CABP4, XKR4, C4orf36, USHBP1, ZNF382, TSLIG3C,
REDIC1, UPB1, CASP16P, DNAAF1, RP11-153M7.3, IGSF6, CFAP54, KIAA2012, HTN3, LYPD5, TCEANC2, ADIPOQ, AP005901.1, TTYH1, ZNF554, MTFMT, SPN, NWD1, ZNF483, GAB2, LAIR1, ZNF665, MORN3, NCMAP, SLC24A4,
CYB5R5, CYP1A2, ITGAX, AGBL1, ACKR2, PYHIN1, POU2AF1, LRTOMT, LST1, RDH16, LRRC69, CACNG8, CCR4, SLC25A45, SIGLEC10, LCK, TMEM212, HELB, MIPOL1, MEFV, SLC9A4, REL, SPATA21, ADGRV1, DPY19L2P2,
FCAR, CA5A, H2BC26, KIAA1328, RNF125, MUC5B, STK33, ZNF835, GLIPR1L2, MYO3B, MTO1, GPR82, HAMP, C15orf40, LY9, MROH7, C2orf81, ZNF101, MTRFR, GALR1, CEACAM22P, CIMIP5, PDE6A, BNIP3P37, ZC3H12D,
KLHL6, AL023806.1, RP11-307A17.2, IGHVII-30-43, CYSLTR1, RP11-308D16.2, ARL17B, RP4-701O16.5, AL645728.1, AC073065.3, CHST12, UNC80, SACK1A, NCKAP1L, CEP43, ATP10B, HP, SACK1F, ADGRF1, GCNT3, PRSS27, ZKSCAN3, TMPRSS4, NECTIN4-AS1, YWHAQP5,
RPS6P20, ATP9B, ANKRD62, TRAPPC2, CCDC90B, LRRC74B, CYP4B1, ZC3H11D, C12orf76, CYP3A5, TMEM266, CFAP74, RP11-719K4.7, SYTL1, IL12RB1, CTB-134H23.3, P2RX5-TAX1BP3, KPNA5, PCDHA4, MYO1F, FAM135B, GADL1, SULT1B1, RP11-849H4.2, NOS1,
AKR1B15, AC110926.4, SPACA6, RP11-2I17.1, DOCK8, SLC5A5, DSG3, OPRD1, TMEM182, CRIPTO, RP11-467J12.4, KCNJ5, HLA-V, MTURN, CCDC198, EPB41L4A, RP11-566K19.12, RP11-188P8.3, IL40, BTNL9, RAB11FIP4, AL354828.2, DCDC1, ACOXL, ACBD7,
GREB1, KCNJ6, LINC02898, SLC6A20, FBXW4, ATP1A4, KLC3, HERC2P8, MKRN9P, PCDH11Y, ALOX12P2, CDHR4, HERC2P5, HBG2, FAM241A, DUSP28, RP5-1000K24.2, VSIG1, RBM47, CSF2RA, TRIM72, FAM153A, GFI1B, RP1-76C18.1, RASGRP3,
LRG1, CRX, RP11-814E24.1, MYH7B, RIC3, SV2B, RP11-153I24.5, ASTN2, PLIN5, PLEKHA4, ZNF19, PNLIPRP1, DUX4L19, ADGRD2, TRAK2, CDC20B, PALM3, RP11-216M21.1, C4BPB, TMEM105, ITGAL, MPIG6B, ATAD3C, RASSF6, USP49
